Organism: Rattus norvegicus
Source: Gene Ontology annotations
Aspect: biological process
Evidence codes: IMP mutant phenotype

Genes annotated directly (1):
- Sirt1 (sirtuin 1): involved in, IMP PMID:20668706

GO term: positive regulation of thyroid-stimulating hormone secretion
Any process that activates or increases the frequency, rate or extent of thyroid-stimulating hormone secretion.
Identifier: GO:2000614
Synonyms: positive regulation of thyroid stimulating hormone secretion; positive regulation of TSH secretion
Parent terms: is a positive regulation of peptide hormone secretion; is a regulation of thyroid-stimulating hormone secretion
Regulates: positively regulates thyroid-stimulating hormone secretion
